Compounds and their targets, Probes & Drugs
Organism: Homo sapiens

EN219: RNF114 (biochemical pActivity 6.33)
HOIPIN-8: RNF31 (inhibitor; covalent)
HOIPIN 11a: RNF31 (inhibitor; covalent)
PD193579: RNF31 (inhibitor; covalent)
PD193586: RNF31 (inhibitor; covalent)
PD194882: RNF31 (inhibitor; covalent)
CCW16: RNF4 (biochemical pActivity 5.75)
CCW 28-3: RNF4 (biochemical pActivity 6.27)
Lys-thiol: RNPEP (biochemical pActivity 9.05)
Arphamenine B hemisulfate: RNPEP (biochemical pActivity 9.08)
PMID28048944-Compound-6: ROCK1 (biochemical pActivity 5.15); ROCK2 (biochemical pActivity 8.7; cellular pActivity 8.7)
NRL-1049: ROCK1 (biochemical pActivity 5.62); ROCK2 (biochemical pActivity 6.54)
BDBM50173330: ROCK1 (biochemical pActivity 5.72); GRK2 (biochemical pActivity 5.57; cellular pActivity 5.57)
PD119161: ROCK1 (biochemical pActivity 5.72); RPS6KB1 (biochemical pActivity 7.4); GSK3B (biochemical pActivity 5.82)
PMID28048944-Compound-5: ROCK1 (biochemical pActivity 6.05; cellular pActivity 6.05); ROCK2 (biochemical pActivity 8.0; cellular pActivity 8.0)
PMID28048944-Compound-19: ROCK1 (biochemical pActivity 6.19; cellular pActivity 6.19); ROCK2 (biochemical pActivity 6.17)
(R)-Simurosertib: ROCK1 (biochemical pActivity 6.34); CDC7 (biochemical pActivity 9.0); DBF4 (biochemical pActivity 9.0)
BDBM50173327: ROCK1 (biochemical pActivity 6.35); GRK2 (biochemical pActivity 4.6; cellular pActivity 4.6); GRK5 (biochemical pActivity 4.06)
PD242144: ROCK1 (biochemical pActivity 6.55); ROCK2 (cellular pActivity 7.47)
PD242147: ROCK1 (biochemical pActivity 6.62); ROCK2 (biochemical pActivity 6.62); CCR2 (cellular pActivity 4.52)
PD217689: ROCK1 (biochemical pActivity 6.87); ROCK2 (biochemical pActivity 6.87)
PD242272: ROCK1 (biochemical pActivity 6.89); ROCK2 (biochemical pActivity 7.54)
RKI-1313: ROCK1 (biochemical pActivity 7.57); ROCK2 (biochemical pActivity 7.96)
AR-13324: ROCK1 (biochemical pActivity 7.68); ROCK2 (biochemical pActivity 8.38); PRKRIP1 (biochemical pActivity 7.64)
PD242281: ROCK1 (biochemical pActivity 7.7); ROCK2 (biochemical pActivity 7.7); CCR2 (cellular pActivity 5.7)
PD242109: ROCK1 (biochemical pActivity 7.72); ROCK2 (cellular pActivity 8.52)
PD134237: ROCK1 (biochemical pActivity 7.96); CYP3A4 (biochemical pActivity 5.64)
PD134238: ROCK1 (biochemical pActivity 8.0); CYP3A4 (biochemical pActivity 4.9)
CHEMBL575741: ROCK1 (biochemical pActivity 8.22; cellular pActivity 7.52)
PD134241: ROCK1 (biochemical pActivity 8.7); CYP3A4 (biochemical pActivity 5.44)
AR-13503: ROCK1 (biochemical pActivity 9.7); ROCK2 (biochemical pActivity 9.7); MYLK4 (biochemical pActivity 6.26)
netarsudil: ROCK1 (inhibitor; biochemical pActivity 7.49); ROCK2 (inhibitor; biochemical pActivity 8.32); SLC6A2 (inhibitor)
HSD1590: ROCK1 (inhibitor; biochemical pActivity 8.84); ROCK2 (inhibitor; biochemical pActivity 8.62)
compound 8 [PMID: 25898023]: ROCK1 (inhibitor; biochemical pActivity 9.0); ROCK2 (inhibitor; biochemical pActivity 9.0; cellular pActivity 8.39)
N-(1H-indazol-5-yl)acetamide: ROCK2 (biochemical pActivity 4.4); ROCK1 (cellular pActivity 4.19)
ROCK2-IN-10: ROCK2 (biochemical pActivity 6.04)
AN-3485: ROCK2 (biochemical pActivity 6.47); ROCK1 (biochemical pActivity 6.14)
PD217639: ROCK2 (biochemical pActivity 6.55)
AS 1892802: ROCK2 (biochemical pActivity 7.0); ROCK1 (biochemical pActivity 6.34; cellular pActivity 5.77)
ripasudil: ROCK2 (biochemical pActivity 7.05)
